Relations of Homo sapiens CARD9 in MSigDB transcription factor motif sets, through Pathway Commons

CARD9 has its expression controlled by ELF1; ETS2; GABPA; GABPB2; STAT6.